# SRB4 (Srb4p)

Organism: Saccharomyces cerevisiae
Source: TFLink, small- and large-scale evidence

Targets (623):
AAC1, AAC3, AAR2, ACC1, ACO1, ADE16, ADH1, ADP1, ADR1, ADY4, AFT1, AGP1, AGX1, AHA1, AIM25, AIM29, AIM36, ALD6, AMD2, AMN1, ANB1, ANP1, APD1, APS3, ARA2,
ARB1, ARG1, ARG80, ARO3, ARO8, ASI1, ASK1, ASK10, ASN1, ASN2, ATG19, ATG27, ATG31, ATG40, ATG41, ATO3, ATP1, ATP25, BBP1, BCH2, BDF1, BMH1, BMT5, BMT6, BOP3,
BTN2, BUD20, BUD28, BUD31, BUD9, BUR6, CAF40, CBT1, CCA1, CCT6, CCW12, CCW22, CDC14, CDC19, CDC42, CDC55, CHS7, CIS3, CIT1, CLB1, CLB2, CLB5, CLB6, CLN1, CLN2,
CLU1, COA2, COG2, COG8, COQ6, COS111, COX17, CPA1, CRH1, CSH1, CSI2, CTO1, CTS1, CUE5, CUP9, CUS1, CWP2, CYB5, CYC1, CYC8, DCD1, DCV1, DDR2, DED1, DFR1,
DIA3, DIP5, DOT6, DPB11, DPH6, DSE4, DUR1, ECL1, ECM33, EDS1, EFB1, EFT1, EGH1, EHD3, ENA1, ENB1, ENO1, ENV9, ERG11, ERG25, ERG3, ERG5, ERV14, ERV15, ERV29,
EST3, EXG1, FAA1, FAR3, FAS1, FBP1, FCF1, FDO1, FES1, FET3, FKS1, FKS3, FLC1, FMP48, FRE8, FRS2, FTR1, FUI1, FUN19, GAS1, GAT1, GAT2, GCD6, GCN20, GCN4,
GDI1, GIC2, GID8, GIP3, GIS4, GLD1, GLN1, GLY1, GMC1, GND2, GNP1, GPA1, GPC1, GPD1, GPD2, GPH1, GRX3, GSC2, GTR1, GTS1, GTT3, GUP2, HAA1, HAP1, HAP4,
HAS1, HCM1, HHF1, HHT1, HIS2, HIT1, HKR1, HMS2, HOG1, HOR7, HOS3, HSP12, HSP42, HSP78, HSP82, HTA1, HTA2, HTB1, HTB2, HXT1, HXT3, HXT5, HYM1, HYP2, IDI1,
IES6, INP2, IPT1, IRC15, ISA1, ISC10, ISD11, ISU1, IXR1, KCC4, KEX1, KNS1, KRE6, KRS1, LAG2, LCB1, LSM5, LST8, LYS2, LYS20, MAM3, MCM3, MDJ1, MDM38, MDY2,
MET13, MET17, MGA1, MIC19, MID2, MIM1, MIP6, MIT1, MLH2, MLP1, MMS21, MNL1, MNN1, MNN4, MNT3, MON1, MOT3, MRM2, MRP13, MRPL3, MRPS35, MRS3, MSH4, MSN2, MSN4,
MSP1, MSS1, MTC7, MUD1, MUP1, NAG1, NCE102, NDE1, NDL1, NMA1, NOC4, NOT5, NPR3, NRG1, NSR1, NTC20, NUP120, NUP192, NUP2, OCA5, OLE1, OM14, OPI11, OST5, PAN1,
PCL1, PCL2, PDR15, PDR5, PDS5, PEX1, PEX21, PEX25, PEX27, PFK2, PFK27, PFS1, PGK1, PGM1, PHM8, PHO23, PHO84, PIM1, PIR1, PLN1, PMD1, PMP1, PMP2, PMP3, PMT7,
PNC1, POL32, POP5, PPH21, PPN1, PPT1, PRC1, PRE1, PRE2, PRE7, PRK1, PRM8, PRP6, PRY2, PRY3, PSA1, PSH1, PTP3, PTR3, PUB1, PUF2, PUF3, PUN1, PUT1, RAD16,
RAD17, RAD2, RAD7, RBA50, RBG1, RCF2, REC8, REH1, RFT1, RGI2, RGL1, RGS2, RHB1, RHO3, RHO5, RIB4, RKI1, RKR1, RMI1, RML2, RNH203, RNR2, RNR4, ROX1, ROX3,
RPA135, RPA34, RPC17, RPH1, RPI1, RPL10, RPL11A, RPL11B, RPL12A, RPL13A, RPL13B, RPL15B, RPL16A, RPL16B, RPL17A, RPL17B, RPL18A, RPL18B, RPL19A, RPL19B, RPL1B, RPL21A, RPL23A, RPL23B, RPL24A,
RPL24B, RPL25, RPL26A, RPL26B, RPL27A, RPL28, RPL2A, RPL2B, RPL30, RPL31B, RPL32, RPL33A, RPL34B, RPL35A, RPL35B, RPL36B, RPL38, RPL39, RPL40B, RPL41A, RPL41B, RPL42B, RPL43A, RPL5, RPL6A,
RPL6B, RPL8B, RPL9A, RPP2A, RPS0A, RPS0B, RPS10A, RPS11B, RPS12, RPS14A, RPS14B, RPS15, RPS16A, RPS16B, RPS17A, RPS18A, RPS19B, RPS1A, RPS1B, RPS2, RPS22A, RPS23A, RPS24A, RPS25A, RPS25B,
RPS26A, RPS26B, RPS29A, RPS3, RPS30A, RPS4A, RPS4B, RPS6A, RPS6B, RPS7A, RPS7B, RPS9B, RPT2, RRG1, RRP40, RRT15, RRT5, RSC1, RSF2, RSM10, RSM26, RSM7, RTA1, SAT4, SBA1,
SCP1, SCW10, SCW11, SDS23, SEC7, SER3, SES1, SFG1, SFK1, SGO1, SGT2, SIP4, SIS1, SIS2, SIT4, SKN1, SKS1, SLM4, SLM5, SLO1, SLS1, SLU7, SLX8, SMT3, SNA2,
SND1, SND3, SNF11, SNQ2, SNU66, SNX4, SOD2, SOK2, SOP4, SPO20, SPO24, SPO74, SPO77, SPT7, SPT8, SRF1, SRL1, SSA1, SSA4, SSE1, SSM4, SSN8, SSP120, STE6, STP4,
SUA5, SUR1, SVP26, SWI1, TBS1, TCB1, TCM62, TDA1, TDA3, TEC1, TEF1, TEL1, TEM1, TEN1, TFA2, TGL2, THI20, THI21, THI4, THI72, TIF4631, TIM10, TIM13, TIM21, TIM23,
TIR1, TKL2, TMA10, TNA1, TOS6, TPO1, TPO2, TRM12, TRP3, TSR4, TY1A-A, TY1A-DR2, TY1A-DR3, TY1A-DR4, TY1A-DR5, TY1A-GR3, TY1A-LR3, TY1A-LR4, TY1A-ML1, TY1A-ML2, TY1A-MR1, TY1A-NL1, TY1A-OR, TY1A-PL, TY1A-PR3,
TY1B-DR3, TY1B-DR4, TY1B-DR5, TY1B-GR3, TY1B-LR3, TY1B-ML1, TY1B-ML2, TY1B-MR1, TY1B-NL1, TY1B-OR, TY1B-PL, TY1B-PR3, TY2A-DR1, TY2A-DR3, TY2A-F, TY2A-OR1, TY2B-DR1, TY2B-DR3, TY2B-F, TY2B-OR1, TY3A-G, TY3B-G, TY4A-H, TY4A-J, TY4B-H,
TYE7, TYW3, UBA1, UBA2, UBC8, UBI4, UBP9, UFO1, UGA4, URA10, URA4, UTH1, UTP20, UTP22, UTP6, UTR2, UTR5, VHR1, VHS1, VID24, VMA3, VMA6, VPH2, VPS13, VPS36,
VPS53, VPS71, VPS73, WSC4, YAP3, YAR1, YCS4, YEH1, YGK3, YHM2, YHP1, YKU70, YKU80, YML6, YOP1, YOS1, YRF1-1, YRF1-3, YRF1-5, YRF1-6, YVC1, ZEO1, ZPR1
